Organism: Homo sapiens
Source: Harmonizome dataset DisGeNET Gene-Disease Associations
Set type: disease
Association: gene-disease associations curated from genetic association studies
Measurement: genetic association by data aggregation from genome-wide association and other genetic association studies

Genes (7):
ERBB2, TP53, MRC1, KIT, IGF2, EGFR, ALK

Gene list: Endometrial Carcinosarcoma
Link: https://www.disgenet.org/browser/0/1/0/C4517098
